IMP salvage
Escherichia coli K-12, Gene Ontology annotations

Any process which produces inosine monophosphate from derivatives of it, without de novo synthesis.

Identifier: GO:0032264
Parent terms: is a IMP biosynthetic process; is a purine ribonucleotide salvage
Aspect: biological process
Evidence codes: IBA biological aspect of ancestor; IDA direct assay; IEA electronic annotation; IMP mutant phenotype

Genes annotated directly (4):
- gpt (xanthine-guanine phsophoribosyltransferase): acts upstream of or within, IDA PMID:6305942 | involved in, IBA
- hpt (hypoxanthine phosphoribosyltransferase): acts upstream of or within, IDA PMID:12070315; IMP PMID:765747 | involved in, IBA; IEA
- gsk (inosine/guanosine kinase): acts upstream of or within, IMP PMID:765747 | involved in, IEA
- guaC (GMP reductase): involved in, IDA PMID:14419794
